Relations of Homo sapiens REG4 in curated interaction databases, through Pathway Commons

REG4 interacts with ATE1 (IntAct/BioGRID) [PMID 28514442, 33961781]; HTRA1 (IntAct/BioGRID) [PMID 28514442, 33961781]; KLHL22 (BioGRID) [PMID 33961781]; KLHL26 (IntAct/BioGRID) [PMID 28514442, 33961781]; PITRM1 (BioGRID) [PMID 33961781]; RNF123 (IntAct/BioGRID) [PMID 28514442, 33961781]; SIRT3 (IntAct/BioGRID) [PMID 28514442, 33961781]; UBAC1 (IntAct/BioGRID) [PMID 28514442, 33961781].